rhabdomyosarcoma
Danio rerio, Alliance of Genome Resources disease annotations

A skeletal muscle cancer that arise from skeletal muscle progenitors.

Identifier: DOID:3247
Synonyms: rhabdomyosarcomas
Parent terms: is a skeletal muscle cancer
Child terms with annotated genes: embryonal rhabdomyosarcoma (2); alveolar rhabdomyosarcoma (6)
Evidence codes: IEA electronic annotation

Associated genes (2):
- angpt2a (angiopoietin 2a): marker via orthology, IEA based on Angpt2 (Rno)
- cad (carbamoyl-phosphate synthetase 2, aspartate transcarbamylase, and dihydroorotase): marker via orthology, IEA based on Cad (Rno)

Further genes annotated to more specific terms (8):
- slc67a1 (solute carrier family 67 member 1)
- pax3b (paired box 3b)
- foxo1b (forkhead box O1 b)
- pax7a (paired box 7a)
- foxo1a (forkhead box O1 a)
- pax7b (paired box 7b)
- pax3a (paired box 3a)
- dicer1 (dicer 1, ribonuclease III)
